GO term: nicotinic acid receptor activity
Species: Macaca mulatta
Database: Gene Ontology annotations
Description: Combining with nicotinic acid to initiate a change in cell activity.
Identifier: GO:0070553
Synonyms: niacin receptor activity
Parent terms: is a G protein-coupled receptor activity
Aspect: molecular function
Evidence codes: IBA biological aspect of ancestor

Genes annotated directly (1):
- LOC702712 (hydroxycarboxylic acid receptor 2): enables, IBA
